Organism: Dictyostelium discoideum
Source: Gene Ontology annotations
Aspect: molecular function
Evidence codes: IBA biological aspect of ancestor; IEA electronic annotation

Genes annotated directly (1):
- DDB_G0274953 (hypothetical protein): enables, IEA; IBA

GO term: RNA polymerase I core promoter sequence-specific DNA binding
Binding to a regulatory region composed of the transcription start site and binding sites for transcription factors of the RNA polymerase I transcription machinery. This site is often referred to as the CORE element. In mammalian cells, the CORE element functions in conjunction with the Upstream Control Element (UCE), while in fungi, protozoa, and plants, the CORE element functions without a UCE.
Identifier: GO:0001164
Synonyms: RNA polymerase I CORE element sequence-specific DNA binding
Parent terms: is a core promoter sequence-specific DNA binding; is a RNA polymerase I transcription regulatory region sequence-specific DNA binding
